Transcription factor: CEBPA (CCAAT enhancer binding protein alpha) (part 8 of 8)
Species: Homo sapiens
Database: UniBind robust binding sites
Method: ChIP-seq peaks with a well-placed motif match, within 1000 bases of a transcription start site; from most of the collection's experiments

Genes with a site, most supported first, continued:
DRG1, AL096701.3, YWHAH, YWHAH-AS1, RFPL2, SLC5A4-AS1, FBXO7, Z82244.2, ENSG00000288777, AL049748.1, Z82217.1, Z95114.4, ENSG00000229088, APOL1, MYH9, ENSG00000237668, AL022313.2, IL2RB, CYTH4, CARD10, ENSG00000100101, NOL12, EIF3L, MAFF, TMEM184B-AS1,
RN7SL704P, CSNK1E, APOBEC3C, ENSG00000284554, ENSG00000225720, CBX7, LOC124905119, ENSG00000280216, MIURF, ATF4, ADSL, ENSG00000284431, MIR4766, ST13, DNAJB7, RNU6-379P, TOB2, ENSG00000289841, POLR3H, MIR33A, CENPM, NAGA, Z99716.2, ENSG00000288719, TCF20,
LINC01315, LOC101927344, RRP7BP, ATP5MGL, BIK, TTLL12, SCUBE1-AS1, ENSG00000228807, LOC101927551, UPK3A, ATXN10, FP325332.1, CDPF1, ENSG00000289858, TRMU, ENSG00000230634, ENSG00000213279, ENSG00000226954, ZBED4, PIM3, SYCE3, AC090044.1, TRNT1, ENSG00000230182, EDEM1,
AC026202.2, AC026202.3, GRM7-AS3, AC077690.1, AC034187.1, SRGAP3-AS3, SRGAP3, SRGAP3-AS4, MTMR14, RPUSD3, IL17RC, ENSG00000288550, ENSG00000180385, AC034193.1, GHRLOS, SEC13, RPL13AP27, MTCO1P5, ENSG00000290072, CAND2, XPC, LSM3, RBSN, ENSG00000289750, HACL1,
AC010139.1, ENSG00000213383, ENSG00000289138, SGO1, ENSG00000231304, UBE2E1, ENSG00000223791, OXSM, LINC00692, SLC4A7, STT3B, AC112211.1, SDAD1P3, TRANK1, RNU6-1301P, GOLGA4-AS1, DLEC1, EXOG, AC099332.1, MYRIP, ENSG00000291315, ENSG00000223797, RPL14, RPL5P10, AC122683.1,
CCK, SS18L2, SEC22C, NKTR, CCDC13, POMGNT2, SNRK, ENSG00000234617, AC124045.1, TMEM42, MIR564, TGM4, LIMD1, CCR9, ENSG00000236930, LINC02009, AC104304.3, PRSS50, RN7SL870P, RPS27P30, UQCRC1, SLC25A20, MIR4271, USP4, APEH,
UBA7, TRAIP, RBM5, IFRD2, RNA5SP131, MANF, ENSG00000288988, DCAF1, RNU6ATAC29P, IQCF3, IQCF5-AS1, RN7SL504P, AC115284.4, PARP3, WDR82, SPCS1, ENSG00000275956, NEK4, ENSG00000279144, TASOR, SPATA12, AC098479.1, FHIT, PTPRG-AS1, FEZF2,
ENSG00000239926, KBTBD8, TMF1, LMOD3, RNU6-281P, MIR1284, CCDC137P2, AC105265.4, LINC00870, RNA5SP136, PPP4R2, RNU6-557P, PDZRN3-AS1, ENSG00000278934, DUX4L26, RPL23AP49, AC132660.2, ZNF654, ENSG00000241535, C3orf38, EPHA3, AC109129.1, EPHA6, CRYBG3, ENSG00000282527,
LOC105373999, CLDND1, CLDND1-AS1, AC021660.4, ENSG00000285635, PDLIM1P4, TMEM45A, ENSG00000241738, ENSG00000289629, AC020651.1, RDUR, ENSG00000240107, ENSG00000214405, AC131237.1, FCF1P3, ENSG00000239455, ENSG00000242759, ENSG00000239828, LINC01990, LINC01215, C3orf85, ENSG00000242242, CCDC80, ENSG00000242770, CD200R1,
GTPBP8, AC074044.1, LOLI1, LINC02044, ZDHHC23, AC128687.2, ZBTB20-AS5, MIR4796, ENSG00000240002, AC026341.1, ENSG00000288896, AC026341.3, LOC124909412, UPK1B, ARHGAP31-AS1, RNU6-1127P, CD80, PLA1A, GSK3B, GSK3B-DT, ENSG00000240774, CD86, FAM162A, MIX23, SEC22A,
MIR5092, SLC41A3, ALDH1L1-AS2, PLXNA1, AC112482.2, RNU2-37P, RUVBL1-AS1, AC080005.1, GP9, ENSG00000290001, HMCES, AC137695.3, ENSG00000206417, RPL32P3, ENSG00000289118, MIR5704, ACAD11, SRPRB, AC080128.2, LOC102724019, DONSONP1, STAG1-DT, ENSG00000242244, BPESC1, RBP1,
DTWD1P1, RASA2-IT1, ENSG00000228398, TFDP2, ATR, TRPC1, AC072028.1, ENSG00000241695, ENSG00000244358, PLSCR4, TM4SF1, TM4SF1-AS1, AC018545.1, ENSG00000276055, P2RY13, AADACL2, RAP2B, AC117394.2, ENSG00000289885, LINC02877, RNU6-901P, DHX36, ENSG00000279305, AC104472.5, KCNAB1,
KCNAB1-AS1, LEKR1, ENSG00000239706, AC080013.5, ENSG00000279311, SCHIP1, RPL35AP10, B3GALNT1, NMD3, SPTSSB, AC112770.1, AC131211.1, TOMM22P6, HMGN2P26, GOLIM4, AC069243.1, MECOM-AS1, LRRC31, AC026316.2, SLC2A2, TMEM212, ENSG00000287899, ENSG00000227440, AC007953.1, KCNMB2,
LOC124900560, AC007823.1, NDUFB5, MRPL47, ENSG00000288698, CCDC39-AS1, CCDC39, LINC01206, AC083801.2, ATP11B, ENSG00000240063, LAMP3, SNORA63D, SNORA63E, ENSG00000251730, YEATS2, HTR3D, AC131235.3, MIR1224, ENSG00000227509, EPHB3, ETV5, ENSG00000226652, EIF4A2, AC112907.3,
ENSG00000223803, RTP1, SST, FLJ42393, ENSG00000288794, ENSG00000236182, CLDN1, GCNT1P3, GMNC, ENSG00000225742, ENSG00000214145, LINC01972, LINC01968, RNU6ATAC24P, ENSG00000289747, ENSG00000224614, ENSG00000290762, ZDHHC19, DYNLT2B, TM4SF19-AS1, ENSG00000272741, RN7SL738P, UBXN7, NAA50P2, FBXO45,
WDR53, AC092933.2, NCBP2-AS1, NCBP2AS2, DLG1, AC128709.1, FYTTD1, RUBCN, LRCH3, AC055764.2, RNU6-858P, DRC9, RPL35A, RNU6-621P, ENSG00000248564, TMEM175, GAK, ENSG00000215367, MAEA, AC147067.1, NSD2, SPICP5, ENSG00000278778, TMEM128, ENSG00000289032,
NSG1, CRMP1, JAKMIP1-DT, WFS1, S100P, ENSG00000279859, ENSG00000282742, CFAP184-OT1, UNC93B8, USP17L18, ENSG00000250913, DEFB130D, ENSG00000251624, RNA5SP155, CLNK, ENSG00000249334, ENSG00000287778, RAB28, NKX3-2, LINC00504, AC108063.1, TAPT1, QDPR, CLRN2, PACRGL,
ADGRA3, LOC105374524, ZCCHC4, STIM2, STIM2-AS1, ENSG00000248340, AC068944.1, ENSG00000288940, PCDH7, ENSG00000248685, MIR1255B1, PSME2P4, LINC01258, TLR1, KLHL5, ENSG00000249207, RN7SL558P, LOC124900183, AC095057.4, MIR4802, ENSG00000248780, LIMCH1, ENSG00000249216, BEND4, ATP8A1,
AC097451.1, AC096586.2, TXK, TEC, AC104066.4, RNU6-310P, SCFD2, LNX1, ENSG00000229585, GSX2, AC098868.1, LINC02260, ENSG00000250646, RN7SL424P, SRD5A3-AS1, EXOC1L, CEP135, MRPL22P1, IGFBP7, AC111197.1, IGFBP7-AS1, RPS26P24, AC013724.1, LINC02271, ENSG00000205682,
RPS6P5, STAP1, UBA6-DT, LOC100419046, ENSG00000250642, LOC100422188, LOC100422189, UGT2B10, LOC101930041, UGT2A3, ENSG00000251284, UGT2B11, LOC100422022, ENSG00000249956, CABS1, MUC7, ENAM-AS1, GRSF1, LOC124900887, LOC107986208, ENSG00000250877, RN7SL218P, MTHFD2L, BTC, PARM1,
RCHY1, THAP6, ENSG00000242727, LOC100421142, ENSG00000250214, BMP2K, LOC124900174, PRDM8, ENSG00000234568, ENSG00000289480, RPL7AP26, SCD5, RNU6-774P, ENSG00000250546, NUDT9, AC131944.1, PKD2, RNU6-112P, PIGY-DT, RNU6-907P, RN7SKP248, AC004054.1, RACK1P3, UNC5C, ENSG00000271474,
TSPAN5, ADH1B, ADH1C, H2AZ1, ENSG00000245322, DDIT4L, DDIT4L-AS1, SLC9B2, CENPE, AC004069.1, PPA2, OSTC, ENSG00000249257, SEC24B, MCUB, LRIT3, ENSG00000288691, ENSG00000288685, HAVCR1P2, ENSG00000230671, SEC24D, ENSG00000225665, ENSG00000251609, PRDM5, BLTP1,
ADAD1, FGF2, RPL21P50, ANKRD50, PGRMC2, ENSG00000280711, AC096711.2, EEF1A1P35, LINC00613, ENSG00000279749, LINC02172, NOCT, RNU6-531P, NDUFC1, NAA15, ENSG00000261268, RPL5P13, ENSG00000245112, ENSG00000248924, ENSG00000285783, RN7SKP235, OTUD4, LINC02266, SMAD1-AS2, AC097450.1,
ARHGAP10, MIR4799, RFPL4AP4, AC108156.1, RNU6-1230P, MAB21L2, LRBA, ENSG00000231841, AC093599.1, MTCO2P9, GUCY1B1, AC096736.3, RNU6-582P, GRIA2, ENSG00000287226, FSTL5, ENSG00000250027, SCGB1D5P, RNY4P17, CBR4, ENSG00000251445, NEK1, ENSG00000229204, LINC02431, ENSG00000248637,
GALNT7, SAP30, AC093849.3, AC116616.1, GPM6A-AS1, MARK2P4, RN7SKP136, AGA-DT, AC020551.1, ENSG00000249460, AC093840.2, TEMN3-AS1, AC019193.3, AC107222.2, RN7SL28P, LOC124900589, ENSG00000271538, ENSG00000254233, CYP4V2, AC107050.1, FAT1, AC108865.2, ENSG00000249742, TRIML2, ENSG00000248925,
PDCD6, PDCD6-AHRR, EXOC3, CLPTM1L, ENSG00000286388, MTCO2P32, LPCAT1, ENSG00000250921, RNA5SP176, ENSG00000249486, ENSG00000248537, AC026787.1, LINC02112, AC012640.1, MARCHF6-DT, ROPN1L, ENSG00000250600, ANKRD33B, ENSG00000250106, DNAH5-AS1, TRIO, CCT6P2, OTULIN, OTULIN-DT, MIR4637,
ENSG00000250247, ZNF622, ENSG00000289112, AC022113.1, AC026785.2, ENSG00000249282, LINC02223, ENSG00000248693, ENSG00000248286, AC010445.1, ENSG00000245662, AC025475.1, RNU6-909P, AC112172.2, RNU6-363P, PDZD2, NPR3, LINC02160, C1QTNF3-AMACR, ENSG00000290548, TTC23L, TTC23L-AS1, DNAJC21, ENSG00000250886, RNU7-130P,
ENSG00000251591, RNA5SP181, NIPBL, NIPBL-DT, AC008869.1, ENSG00000251518, AC034226.1, EGFLAM, C9, LOC105374736, LOC124900196, C7, RIMOC1, GHR, ZBTB35, ENSG00000188850, EEF1A1P19, C5orf34, AC114956.1, PAIP1, NNT, ENSG00000271455, AC112187.3, AC091860.2, ITGA2,
ENSG00000280159, GZMA, MIR449A, MTREX, DHX29, IL6ST, LOC124901197, ENSG00000251435, RNA5SP185, MAP3K1, GPBP1, ENSG00000289152, ACTBL2, RAB3C, ENSG00000276214, MIR582, LINC03123, LRRC70, ADAMTS6, PPWD1, CENPK, RNU6-540P, ENSG00000269961, CD180, PIK3R1,
ENSG00000249183, CCNB1, CCDC125, AK6, RAD17, TAF9, H2BL1P, ENSG00000242602, MIR4804, BTF3, ENSG00000272525, BIN2P2, ENSG00000249301, RNA5SP186, ENSG00000250348, S100Z, ENSG00000250330, MTX3, ENSG00000288741, LOC124900204, ZFYVE16, ENSG00000289317, ENSG00000249664, RNU6-606P, ENSG00000285190,
ENSG00000250156, AC123595.1, AC123595.2, RPS18P7, AC008799.2, ENSG00000250049, ENSG00000249776, AC026780.1, MIR2277, AC114980.1, ARB2A, ARB2A-DT, MTND5P12, RFESD, ERAP2, ENSG00000251513, ENSG00000250162, RNU6-402P, ENSG00000248236, ENSG00000248928, MACIR, ENSG00000278958, FBXL17, ENSG00000286503, ENSG00000176857,
AC091917.2, ENSG00000271849, ENSG00000251627, CAMK4, APC, ENSG00000258864, REEP5, ENSG00000286839, PGGT1B, AC008494.3, LOC124901048, CDO1, LINCADL, LOC107986375, AC093206.1, MIR5706, PRR16, ENSG00000250847, ENSG00000249400, ENSG00000288890, AC025465.1, AC109464.1, LINC02240, LOC105379158, RN7SKP117,
ENSG00000248752, SPMIP10, ENSG00000248799, CCDC192, SLC27A6, ENSG00000251680, RAPGEF6, ENSG00000197536, IRF1, RAD50, IL13, SOWAHA, ENSG00000235253, AFF4, AFF4-DT, HSPA4, ENSG00000279691, AC113410.4, LOC105379178, TCF7, RPS13P6, ENSG00000280420, TXNDC15, EPIST, MACROH2A1,
AC002428.1, VTRNA2-1, Vault-3, NPY6R, PKD2L2, ENSG00000250159, RNU6-1148P, REEP2, SNORD63B, SNORD63, RNA5SP195, PAIP2, AC113361.1, HBEGF, VTRNA1-1, ENSG00000292256, VTRNA1-3, PCDHA7, PCDHB7, PCDHB9, PCDHB13, PCDHB15, PCDHGB3, DIAPH1-AS1, NDFIP1,
ENSG00000285366, ENSG00000279679, RNU7-156P, STK32A, ENSG00000250343, DPYSL3, SPINK14, FBXO38, ENSG00000247199, ENSG00000249669, AC022100.1, PPARGC1B, ENSG00000241907, RPL7P1, ENSG00000254333, SMIM3, PDGFRL2P, SLC36A2, SLC36A1, RNA5SP197, ENSG00000253921, SAP30L, MIR1303, CNOT8, AC010476.2,
TIMD4, ENSG00000253980, THG1L, CLINT1, EBF1, LINC02202, ZBED8, MIR146A, ENSG00000254186, MAT2B, AC008415.1, KCNIP1-AS1, RN7SL623P, NPM1, MIR3912, UBTD2, SH3PXD2B, ENSG00000253428, LINC01484, ENSG00000248929, ENSG00000270839, HRH2, ENSG00000280068, KIAA1191, FAF2,
F12, ENSG00000248996, FAM193B, ENSG00000272459, B4GALT7, PHYKPL, COL23A1, ENSG00000253869, SQSTM1, MRNIP, MRNIP-DT, ENSG00000248717, LINC01962, AC008443.9, MIR4638, TRIM41, ENSG00000233937, TRIM52, ENSG00000248275, DUSP22, AL512308.1, EXOC2, ENSG00000271727, AL031963.1, TUBB2A,
TUBB2B, ENSG00000288840, RPS25P7, FARS2-AS1, LY86-AS1, AL158817.1, RIOK1, CAGE1, DSP-AS1, SNRNP48, BLOC1S5, BLOC1S5-TXNDC5, ENSG00000181355, MIR5689HG, AL138885.2, AL138885.3, PAK1IP1, C6orf52, SYCP2L, PAGE4P1, RNU7-133P, AL109914.1, ENSG00000234261, 5S_rRNA, MYLIP,
RNU6-1114P, STMND1, ENSG00000288812, KIF13A, AL357052.1, ENSG00000286954, ENSG00000214975, H2BC2P, H2AC2P, SLC17A4, SLC17A3, H3C2, H2AC4, H3C4, H3C6, H1-3, BTN2A3P, BTN1A1P1, HCG11, VN1R13P, H2AC11, ZNF184, AL021918.5, CD83P1, LINC01012,
ENSG00000218069, H3C10, H2BC14, H2AC14, H3C11, OR2B7P, OR2B8, ZNF165, ENSG00000219392, AL358933.1, ZSCAN16-AS1, NKAPL, ENSG00000204709, KRT18P1, HCG15, AL662791.1, ZNF311, ENSG00000228364, RPS17P1, GABBR1, ENSG00000237042, TRIM26, RPP21, ENSG00000224486, ENSG00000288805,
HLA-E, ABCF1, ENSG00000290047, ATAT1, NRM, GTF2H4, ENSG00000288473, MUCL3, DDX39B-AS1, LY6G5C, DDAH2, VARS1, LSM2, HSPA1A, SKIC2, NELFE, ENSG00000229776, PRRT1, HLA-DRB6, HLA-DOB, PSMB8-AS1, PSMB8, PSMB9, COL11A2P1, SLC39A7,
RXRB, ENSG00000223457, DAXX, UQCC2, GRM4, SMIM29, SMIM29-AS1, NUDT3, TAF11, LOC124901310, LHFPL5, PNPLA1, FGD2, RNF8, RNVU1-33, BTBD9, GLO1, KCNK5, ENSG00000281969, OARD1, FOXP4, FOXP4-AS1, ENSG00000124593, TOMM6, ENSG00000237107,
BICRAL, PEX39, AL035587.3, CNPY3, ENSG00000287825, SRF, AL359813.2, RNU6-1113P, TJAP1, SLC29A1, HSP90AB1, SUPT3H, TNFRSF21, ADGRF4, RN7SKP116, CYP2AC1P, ENSG00000290804, IL17F, ENSG00000218363, ENSG00000237674, GSTA1, FBXO9, LOC128031835, SOD1P1, RPL31P28,
ENSG00000271338, KILH, LINC01564, TINAG, ENSG00000220635, ENSG00000276576, KIAA1586, ZNF451, BAG2, ENSG00000226803, SPTLC1P3, ENSG00000220483, LINC00472, AL136164.1, MIR30A, LOC105377853, ENSG00000218732, KCNQ5, ENSG00000285844, KHDC1, KHDC1-AS1, ENSG00000243501, ENSG00000235174, CD109, CD109-AS1,
ENSG00000279790, ENSG00000218483, COL12A1, COX7A2, RNU1-34P, MYO6, HMGN3, HMGN3-AS1, ENSG00000279659, AL132875.2, ENSG00000218582, TTK, AL078599.2, LINC01526, LINC02542, UBE3D, ME1, SNAP91, CYB5R4, ENSG00000280232, ENSG00000271114, SPACA1, ENSG00000220130, SRSF12, PM20D2,
ANKRD6, MDN1, GJA10, ENSG00000226455, ENSG00000218730, AL157378.1, ENSG00000233797, KLHL32, MMS22L, ENSG00000220505, FAXC, CCNC, ENSG00000216378, ENSG00000220695, LOC105377918, POPDC3, ENSG00000286084, RNU6-344P, RNA5SP211, CD24, BEND3, ENSG00000287044, FOXO3, Z95118.2, RPL37AP3,
FIG4, AK9, ENSG00000287268, LOC100420531, SNORA40C, ENSG00000220506, LINC02527, LAMA4, AL357514.1, LOC124901497, RPSAP43, CALHM4, KPNA5, MCM9, HINT3, CENPW, ARHGAP18, TMEM244, AL355581.1, RPL21P67, MIR548H5, TAAR3P, SNORD101, TBPL1, LOC128092253,
ENSG00000220378, AL596188.1, ENSG00000277973, ENSG00000286646, RPL7AP37, SLC35D3, NHEG1, LINC02539, RPSAP42, ARFGEF3, AL031772.1, TXLNB, ENSG00000287820, ENSG00000232618, FUCA2, PHACTR2-AS1, STXBP5, AL033504.1, ENSG00000217824, LOC124901426, TAB2, GINM1, LATS1, LOC645967, RAET1E-AS1,
PLEKHG1, ENSG00000218996, SYNE1, ENSG00000217372, FBXO5, AL080276.2, MTRF1L, RPL27AP6, CNKSR3, LOC101928868, LOC100420839, LOC124901447, MIR7161, AL627422.2, SOD2, SNORA20, ENSG00000213073, LOC112267969, Z97205.2, AL627443.3, AL023775.2, CEP43, Z94721.1, ENSG00000272980, Z94721.3,
ENSG00000287594, AL136099.1, LOC101929460, ENSG00000223485, ERMARD, DYNLT2, AL596442.2, AC093627.1, FAM20C, AC147651.3, ZFAND2A, ZFAND2A-DT, ENSG00000225981, INTS1, MAFK, PSMG3-AS1, MAD1L1, AMZ1, RN7SKP130, SDK1-AS1, RPL22P16, RADIL, ENSG00000270822, RBAKDN, RNU6-215P,
WIPI2, ENSG00000235944, ENSG00000291099, CCZ1, CYTH3, FAM220A, SMIM10L3, ZDHHC4, ZNF12, UMAD1, ENSG00000283549, AC004160.1, TAS2R2, ENSG00000271253, ARL4A, AGMO, ENSG00000236318, RNU1-15P, SP4, ENSG00000290069, DNAH11, CDCA7L, TOMM7, ENSG00000286703, GPNMB,
MALSU1, IGF2BP3, CCDC126, RNA5SP228, PALS2, ENSG00000289053, AC010677.2, ENSG00000214869, ENSG00000213786, HOXA1, HOTAIRM1, ENSG00000276528, ENSG00000272801, ENSG00000273433, HOXA10, HOXA10-HOXA9, ENSG00000278020, ENSG00000278592, AC007036.3, MIR550A1, MIR550B1, MINDY4, AC018637.1, ENSG00000237004, RN7SL505P,
DPY19L1, AC009531.1, SEPTIN7, SEPTIN7-DT, LOC100419774, ENSG00000270889, LOC124901616, AOAH-IT1, LOC124900242, ENSG00000178503, TRGC2, TRGJP, TARP, TRGV10, ENSG00000289366, ENSG00000226212, TRG-AS1, AMPH, RALA, AC004837.4, AC004837.2, ENSG00000188185, ENSG00000175741, LINC01449, INHBA,
AC005537.1, RNU6-575P, TUBG1P, RNA5SP230, NPC1L1, PPIA, PURB, AC004854.2, LINC03209, AC020743.2, ENSG00000218586, ENSG00000280890, LOC643348, ENSG00000275875, ENSG00000273720, ZNF713, ENSG00000249773, VN1R32P, ENSG00000227910, ENSG00000287588, VN1R35P, ENSG00000287699, ENSG00000232727, ZNF107, ZNF138,
LOC441239, RNU6-1229P, ENSG00000282381, CCT6P1, CCT6A2P, RNU6-973P, ENSG00000289015, SBDSP1, TRIM50, FZD9, TBL2, CLDN4, ELN-AS1, GTF2IRD1, GTF2I-AS1, RCC1L, PMS2P2, STAG3L1, ENSG00000230882, SSC4D, ENSG00000259628, GSAP, RPL10P11, ABCB1, STEAP2,
FZD1, ANKIB1, KRIT1, ENSG00000285953, ENSG00000289027, CDK6, CDK6-AS1, SAMD9L, GNG11, ENSG00000236861, PON1, PDK4, RPL21P74, ENSG00000231764, DLX5, TECPR1, BRI3, BAIAP2L1, MIR3609, SMURF1, PTCD1, CPSF4, ATP5MF, ATP5MF-PTCD1, ZBED8L,
ZNF655, ENSG00000272647, LOC124900245, AZGP1, ZNF3, TRAPPC14, CASTOR3P, PMS2P1, ENSG00000290682, MIR6840, ZCWPW1, GIGYF1, MOGAT3, IFT22, ENSG00000280404, ENSG00000290830, RASA4B, POLR2J2, POLR2J2-UPK3BL1, FAM185A, AC105052.5, DPY19L2P2, ATXN7L1, SYPL1, ENSG00000290116,
AC004917.1, CCDC71L, DUS4L, COG5, DUS4L-BCAP29, BCAP29, AC004839.2, ENSG00000250474, CBLL1, CBLL1-AS1, EIF3IP1, LOC100420226, DOCK4-AS1, ZNF277-AS1, SAMTOR, AC073626.1, CAPZA2, ENSG00000275359, ST7-OT4, ENSG00000277583, ENSG00000273571, MIR6132, ST7-AS2, AC006364.1, ENSG00000227371,
ASB15, ASB15-AS1, HYAL4, AC002057.2, GRM8, GCC1, MIR129-1, LOC100418961, METTL2B, ENSG00000242588, ENSG00000281896, IRF5, STRIP2, NRF1, AC078846.1, ENSG00000244036, RNA5SP245, ZC3HC1, CPA4, ENSG00000226045, LINC00513, AC016831.5, MKLN1, RPS15AP23, AKR1B1,
AKR1B10, AKR1B15, BPGM, CNOT4, NUP205, RPL15P11, MTPN, RPL6P19, AKR1D1, LOC107986749, TRIM24, TMEM213, KIAA1549, ZC3HAV1L, UBN2, KDM7A, KDM7A-DT, RNU1-58P, RAB19, DENND2A, MRPS33, OR9A4, CLEC5A, TRBV10-1, TRBV12-1,
TRBV11-3, ENSG00000244273, GSTK1, TMEM139, EPHA1, TAS2R62P, ENSG00000240621, AC006974.1, ENSG00000286171, AC073140.2, ENSG00000234565, ZNF425, RN7SL521P, ZNF783, ENSG00000244560, LOC155060, AC073314.1, ZNF777, ATP6V0E2, ATP6V0E2-AS1, EIF2AP1, EIF2AP3, GIMAP2, GIMAP1, GIMAP1-GIMAP5,
AOC1, NOS3, ABCB8, AC010973.1, FASTK, NUB1, MIR3907, ACTR3B, ENSG00000289146, ENSG00000289248, RBM33, RBM33-DT, AC009403.2, LOC124901789, LMBR1, AC006967.2, ENSG00000236018, DNAJB6, LOC105375614, AC006003.1, KBTBD11, MIR7160, CSMD1, LOC105377797, ANGPT2,
LOC124901872, DEFA1B, CLDN23, AC022784.2, ENSG00000254091, AC021736.1, PRSS51, MIR4286, MIR1322, ENSG00000253695, ENSG00000255122, ENSG00000254917, LINC03019, LOC100421673, RNU6-397P, RPL9P20, SLC7A2-IT1, PDGFRL, ENSG00000277466, NAT1, AC025062.3, ENSG00000250316, SH2D4A, AC103719.1, DOK2,
HR, HRURF, AC105206.1, ENSG00000285881, PIWIL2, PDLIM2, ENSG00000248235, AC037459.2, LOC254896, ENSG00000284956, CHMP7, SLC25A37, STC1, ENSG00000253535, EBF2, AC011726.3, RPLP1P9, CCDC25, ESCO2, RNU6-1276P, PBK, LOC100130612, EXTL3, EXTL3-AS1, RNA5SP260,
AC108449.2, DUSP4, ENSG00000285601, LINC02099, AC026979.4, TEX15, AC068672.3, AC068931.1, AC067838.1, RNF122, DUSP26, AC091182.2, AC124067.2, ENSG00000233170, AC084024.3, LSM1, PLEKHA2, LOC100420944, ENSG00000253396, KRT18P37, AC113133.1, MIR486-1, MIR486-2, ENSG00000289603, IKBKB,
SLC20A2, SMIM19, ASNSP4, LOC124901942, MTCYBP20, MTND6P20, AC120036.4, SPIDR, LOC100420532, CLXN, SNAI2, ENSG00000288761, AC103769.1, AC064807.2, ST18, RB1CC1, ENSG00000288818, ENSG00000206144, NREPP2, ATP6V1H, ENSG00000253667, ENSG00000226098, TGS1, TMEM68, AC018607.1,
RPL26P26, SDCBP, ENSG00000271377, ENSG00000285971, AC120042.2, AC104232.2, AC100814.1, DNAJC5B, RRS1, RRS1-DT, ADHFE1, ENSG00000285791, AC009879.4, VCPIP1, SNORD87, ENSG00000245910, PPP1R42, RNU1-101P, AC009446.1, AC111149.1, AC027018.1, LY96, ENSG00000254352, RN7SL41P, RPSAP47,
ZNF704, FABP5, AC018616.1, SLC10A5P1, SLC10A5, ENSG00000280193, CA3, ATP6V0D2, RMDN1, AF121898.1, ENSG00000253394, ENSG00000253799, AC004083.1, LOC105375635, NECAB1, AF181450.1, RNA5SP274, CIBAR1, RBM12B, RBM12B-DT, RBM12B-AS1, RPS4XP10, AC023632.5, ENSG00000253429, INTS8,
LOC100128548, CCNE2, AP003465.2, SNORD3H, ENSG00000270682, POP1, NIPAL2, VPS13B-DT, AC018442.2, FBXO43, ENSG00000253299, ENSG00000289284, PABPC1, LOC100419977, NCALD, LOC112268018, ENSG00000289653, AC025370.1, FZD6, CTHRC1, SLC25A32, DCAF13, AC012213.4, RPS6P9, DCSTAMP,
NUDCD1, ENY2, H2AZP7, ENSG00000253434, RNU4-37P, TRPS1, LINC00536, RN7SL228P, COLEC10, LOC101927513, MIR548AZ, AC021733.4, ENSG00000244642, ENSG00000245330, HAS2, LINC02855, LOC124902081, AC100872.2, AC016405.1, SACK1A-AS1, C8orf76, ENSG00000254294, KLHL38, RNU6-756P, ENSG00000237586,
TYW2, ENSG00000253841, POU5F1B, AC022973.4, CYRIB, ENSG00000200304, LOC124900269, LOC105375759, OC90, AF230666.2, ENSG00000289906, LOC101927798, AC105180.2, AC083843.2, LOC105375781, DENND3, ENSG00000254197, AC108002.1, LY6D, AC083841.2, MINCR, AC067930.3, NAPRT, ENSG00000279605, GFUS,
ENSG00000287222, CYC1, CPSF1, AC233992.3, ARHGAP39, RN7SL395P, DDX11L5, AL449043.1, ZNG1A, KANK1-AS1, ENSG00000224092, ENSG00000232104, AK3, AL353151.2, MTND5P14, MTND4P14, IGHEP2, PLGRKT, ERMP1, ENSG00000214121, RNU6-559P, RN7SKP258, PSMC3P1, AL391834.1, AL391834.3,
MTAP, ENSG00000264545, TUBB8P1, CDKN2A, CDKN2B-AS1, LINC01239, CAAP1, REXO6P, LINGO2, AL162388.2, ENSG00000233278, RIGI, AL589642.2, DNAJA1, SPINK4, AQP3, ENSG00000270542, UBAP2, RN7SKP114, ENSG00000288949, DCAF12, DNAI1, FAM219A, DCTN3, ATOSB,
LOC105376030, PAX5, LOC105376034, RNU6-677P, ENSG00000187988, RPL21P83, ENSG00000223716, ENSG00000291061, BX005214.1, GLIDR, ENSG00000280077, PGM5P2, ENSG00000278077, ENSG00000288225, AL445584.2, LINC01410, LOC124906869, ENSG00000232815, LOC105379444, ZNG1E, AL353770.4, AL353608.1, PRKACG, FXN, ENSG00000285130,
MAMDC2-AS1, KLF9, PIGUP1, C9orf57, ZFAND5, ENSG00000288865, ENSG00000230003, LOC101927234, LOC100420008, NMRK1, OSTF1, GCNT1, DNAJB5P1, GNA14, GNAQ, ENSG00000237529, RNU4-29P, IDNK, HNRNPK, AL354897.1, NAA35, ISCA1, ENSG00000232743, ENSG00000238110, CDK20,
ENSG00000275017, MIR4289, CKS2, LINC03062, LOC105379829, SPTLC1, ENSG00000236717, NOL8, ASPN, ENSG00000225551, ALOX15P2, ENSG00000200570, AL583839.1, PTPDC1, MIRLET7A1HG, MIRLET7D, RNU6-669P, ENSG00000223849, PTCH1, AL161729.1, ERCC6L2, ENSG00000225194, AL133477.2, HABP4, RNU6-798P,
CORO2A, ENSG00000229338, ADIPINT, AL162394.1, NR4A3, MSANTD3-TMEFF1, LINC01492, SMC2, OR13D2P, NIPSNAP3B, ENSG00000279609, RNU6-492P, FRRS1L, PTPN3, LRRC37A5P, PRPF4, CDC26, BSPRY, COL27A1, ENSG00000271214, AL137024.1, TRIM32, FBXW2, B3GALT9, RN7SL187P,
TTLL11, RBM18, MRRF, PTGS1, PDCL, ZBTB6, RABGAP1, LOC613206, NR6A1, RPL35, SCAI, HSPA5, HSPA5-DT, ENSG00000288995, GARNL3, ZNF79, LRSAM1, RPL12, TTC16, ST6GALNAC4, PIP5KL1, DNM1, URM1, CERCAM, ENSG00000228510,
PKN3, ZDHHC12, ENSG00000223478, SPOUT1, PHYHD1, AL158151.4, IER5L, UBE2V1P4, TOR1B, C9orf78, GPRACR, TTF1, GTF3C5, LOC105376306, CACFD1, BRD3, ENSG00000271525, UBAC1, TMEM250, QSOX2, MIR4674, EGFL7, SNHG7, SNORA17A, ENSG00000281808,
ENSG00000274356, LCN8, LCN15, CCDC183, MIR4292, EDF1, ENSG00000148362, LINC02908, FUT7, NPDC1, LRRC26, MIR3621, TPRN, BX255925.4, ENSG00000290588, MT-TF, MT-RNR1, MT-TV, MT-RNR2, MT-ND1, MT-TL1, MT-TI, MT-CO1, MT-TW, MT-TA,
MT-TN, MT-TC, MT-TY, MT-ND3, MT-CO3, MT-TG, SLC25A6, ENSG00000169093, ENSG00000169084, ZBED1, CD99P1, MIR6089, LINC03112, ENSG00000285679, MIR651, ENSG00000225076, HCCS, HCCS-DT, MSL3, AC079171.1, TCEANC, OFD1, TRAPPC2, GEMIN8, INE2,
GRPR, S100G, CHP1P3, RS1, PDHA1, ENSG00000201592, ENSG00000201882, SAT1-DT, SAT1, LOC127933115, CXorf58, APOO, ZFX-AS1, ENSG00000289472, EEF1B2P3, ENSG00000229331, TAB3, LOC100420325, XK, TSPAN7, MID1IP1, AF241728.2, BCOR, MAOA, FUNDC1,
CTNNBL1P1, RNU12-2P, CDK16, RN7SL785P, TIMP1, ZNF182, SPACA5, ENSG00000234391, SSX9P, ENSG00000227302, EBP, ENSG00000286268, HDAC6, SLC35A2, TFE3, MAGIX, ENSG00000279422, MIR532, MIR188, RNU6-935P, SHROOM4, LOC107987327, RBM22P7, SSX7, ENSG00000228354,
EIF4A2P4, XAGE3, FAM156A, AC233728.1, MRPS18CP7, FAM120C, PAGE2B, PAGE5, SPIN3, ZXDB, ENSG00000234570, LAS1L, AL034397.2, MIR223, EDA2R, LOC100288853, BMI1P1, OPHN1, YIPF6, ENSG00000289038, PJA1, NALF2, AL158141.1, IGBP1, LOC107985688,
TAF1, PHKA1, FAM236C, RNU6-1044P, ENSG00000226515, ENSG00000229661, FGF16, ENSG00000225715, BRWD3, LOC124905202, ENSG00000232735, HDX, PABPC5, AL022151.1, NCKAP1P1, CSTF2, GLA, HNRNPH2, ARMCX6, TCEAL8, SLC25A53, RIPPLY1, PSMD10, AMMECR1, GNG5B,
AMOT, RN7SL93P, PLS3, RBBP8P1, NUDT19P6, ENSG00000214992, STEEP1, UPF3B, RHOXF1-AS1, AC002377.1, ACTRT1, LOC105373334, SASH3, ZDHHC9, SLC25A14, ENOX2, IGSF1, FRMD7, ENSG00000232068, LARP1BP3, PABIR3, AL136169.1, ENSG00000228372, FHL1, RNU6-972P,
FGF13-AS1, MCF2, MIR514B, RNU6-382P, LINC02927, CSAG4, BGN, ENSG00000232725, IDH3G, SSR4, L1CAM, MIR3202-1, MIR3202-2, FLNA, FAM50A, LAGE3, SMIM9, FUNDC2, CMC4, ENSG00000288258, TMLHE, TOMM22P2, ENSG00000290841, AC006157.1, MTND6P1,
MTCYBP1, DUX4L18, ENSG00000236477, ENSG00000114374, TXLNGY, BCORP1, KDM5D, KDM5D-DT
